# calcium:sodium antiporter activity

Organism: Danio rerio
Source: Gene Ontology annotations
Aspect: molecular function
Evidence codes: IBA biological aspect of ancestor; IEA electronic annotation

Enables the transfer of a solute or solutes from one side of a membrane to the other according to the reaction: Ca2+(in) + Na+(out) = Ca2+(out) + Na+(in).

Genes annotated directly (3):
- slc8a3 (solute carrier family 8 member 3): enables, IEA; IBA
- slc8a2a (solute carrier family 8 member 2a): enables, IEA
- slc8a2b (solute carrier family 8 member 2b): enables, IEA; IBA

Further genes annotated to more specific terms (5):
slc24a2b slc24a4a slc24a3 slc24a1 slc24a4b

Identifier: GO:0005432
Synonyms: sodium/calcium exchanger
Parent terms: is a sodium ion transmembrane transporter activity; is a calcium:monoatomic cation antiporter activity
Child terms with annotated genes: calcium, potassium:sodium antiporter activity (5)
